fatty acid transmembrane transporter activity
Homo sapiens, Gene Ontology annotations

Enables the transfer of fatty acids from one side of a membrane to the other. Fatty acids are aliphatic monocarboxylic acids liberated from naturally occurring fats and oils by hydrolysis.

Identifier: GO:0015245
Synonyms: fatty acyl transporter activity
Parent terms: is a monocarboxylic acid transmembrane transporter activity; is a lipid transmembrane transporter activity
Child terms with annotated genes: long-chain fatty acid transmembrane transporter activity (18); short-chain fatty acid transmembrane transporter activity (3)
Aspect: molecular function
Evidence codes: IBA biological aspect of ancestor; IEA electronic annotation; ISS sequence or structural similarity; TAS traceable author statement

Genes annotated directly (7):
- SLC43A3 (solute carrier family 43 member 3): enables, ISS; IEA
- SLC27A2 (solute carrier family 27 member 2): enables, IEA
- SLC27A5 (solute carrier family 27 member 5): enables, IEA
- SLC27A4 (solute carrier family 27 member 4): enables, TAS
- SLC27A6 (solute carrier family 27 member 6): enables, TAS
- MFSD2A (MFSD2 lysolipid transporter A, lysophospholipid): enables, IBA; IEA; ISS (part of fatty acid transport; has input docosahexaenoic acid; occurs in brain) PMID:24828044
- SLC27A1 (solute carrier family 27 member 1): enables, TAS; IEA

Further genes annotated to more specific terms (14):
FABP5 SLC2A1 ABCD4 ABCD2 SLC5A8 FABP3 FABP4 UCP2 CD36 SLC22A9 FABP2 FABP1 ABCD3 ABCD1
